Organism: Mus musculus
Source: Enrichr library JASPAR PWM Mouse 2025
Set type: genes with a predicted binding motif of a transcription factor near the promoter
Resource: https://jaspar.elixir.no/

Genes (2499):
A1cf, Aadac, Aadacl4, Aars1, Aasdh, Abca6, Abcb1b, Abcb5, Abcc2, Dcc, Abcd4, Abcg8, Abhd13, Abi2, Ablim3, Abt1, Abtb2, Acad10, Acbd7, Acer3, Ackr1, Ackr2, Ccr9, Acot1, Acox2, Acoxl,
Acsm3, Acsm4, Actbl2, Actr2, Acyp2, Adad2, Adam20, Adam22, Adam8, Adamts20, Adamts5, Adat2, Adck5, Adcy10, Adcyap1, Adgrb3, Adgrf3, Adgrg6, Adgrl3, Adipor2, Adm2, Adprhl1, Adra1a, Adra1b, Aga,
Ager, Agl, Agr2, Agtr2, Ahsa1, Aim2, Aimp2, Aipl1, Ak1, Ak9, Aknad1, Akr1b10, Akt2, Alas2, Aldh1a1, Aldh3b2, Aldh7a1, Aldh9a1, Aldob, Alg1, Alg12, Alg13, Alg3, Alox15, Alpk3,
ALPP, Alyref, Ambp, Amelx, Amhr2, Amtn, Anapc5, Ang, Angel1, Angel2, Angpt2, Ankra2, Ankrd23, Ankrd37, Ankrd55, Ano7, Antxrl, Anxa1, Anxa10, Anxa9, Aoc1, Ap1s1, Ap2s1, Ap3s2, Ap4e1,
Apbb1ip, Apcs, Aph1b, Aplf, Apobec4, Apoc4, Apol7a, Appbp2, Aqp2, Aqp8, Araf, Arf5, Arfip1, Arhgap32, Arhgef2, Arhgef26, Arhgef33, Arhgef5, Arhgef7, Arid5b, Arl14, Arl4d, Arl8a, Arl8b, Arln,
Armcx1, Arpc1b, Arpc2, Arsj, Artn, Arx, Asb12, Asb4, Asb5, Ascl4, Asdurf, Asic5, Aspscr1, Aste1, Asxl2, Atad5, Atcay, Atf7ip, Atg101, Atg13, Atg2a, Atg5, Atic, Atmin, Atp10a,
Atp10d, Atp13a4, Atp13a5, Atp2a1, Atp5f1a, Atp6v0a2, Atp6v0c, Atp6v1b2, Atp6v1f, Atp6v1g3, Atp7b, Atrn, Atrnl1, Atxn3, AU040320, Aurkaip1, Auts2, Avpr1a, Axdnd1, B3gnt3, B3gnt6, B3gnt7, B4galt5, B4gat1, Baat,
Bag2, Bbof1, Bbs1, Bche, Bckdhb, Bcl2a1a, Bcl2l14, Bcl2l2, Bcl6, Bcl7b, Bclaf3, Bcorl1, Bex4, Bfar, Bhmt, Birc2, Bltp2, Bltp3b, Bmal2, Bmp10, Bmp3, Bnip1, Bnip2, Bnip3l, Bpnt1,
Brca2, Brcc3, Brd8, Brdt, Brinp3, Brip1, Brk1, Brms1l, Bsph1, Btbd6, Btn1a1, Bub1, Bub1b, C1galt1c1, C1qbp, C1qtnf1, C1qtnf5, C3, C3ar1, Ca1, Ca8, Cabcoco1, Cacng3, Cacul1, Calb1,
Calcoco2, Calcr, Calhm4, Calhm6, Camk1g, Cand2, Capza1, Capza3, Card11, Cask, Caskin2, Casp12, Casp14, Casp2, Casp8, Catip, Catsperb, Catspere1, Cav1, Cbln2, Cbx1, Cbx6, Cbx7, Cc2d2a, Ccar2,
Ccdc117, Ccdc146, Ccdc187, Ccdc188, Ccdc200, Ccdc201, Ccdc3, Ccdc47, Ccdc57, Ccdc68, Ccdc70, Ccdc71l, Ccdc77, Ccdc88b, Ccdc92b, Ccdc93, Ccl17, CCL21, Ccl27a, Ccl7, Ccm2l, Ccn2, Ccn4, Ccnb3, Ccng2,
Ccni, Ccnt1, Ccr1, Ccr2, Ccr5, Cct2, Cct3, Cct8, CCZ1B, Cd160, Cd164l2, Cd200r1, Cd207, Cd209a, Cd209b, Cd226, Cd24a, Cd274, Cd300c, Cd300lf, Cd40lg, Cd47, Cd55, Cd83, Cd96,
Cdadc1, Cdc37, Cdc42ep1, Cdc42ep3, Cdc42ep5, Cdc5l, Cdh23, Cdh9, Cdhr4, CDK11A, Cdk2ap1, Cdk6, Cdkl5, Cdr2l, Ceacam18, CEACAM21, Cebpzos, Cel, Cela3a, Celf2, Celf6, Cenpa, Cenpe, Cep128, Cep164,
Cep170b, Cer1, Ces1g, CES2, CES3, Cetn3, Cfap119, Cfap126, Cfap144, Cfap206, Cfap57, Cfap65, Cfap73, Cfh, Cfhr1, Cftr, Cgrrf1, Chac2, Chchd2, Chchd6, Cherp, Chia1, Chl1, Chordc1, Chrdl1,
Chrna1, Chrna6, Chrna9, Chrnb3, Chrng, Chst7, Ciao2a, Cimap2, Cimip2c, Cish, Cklf, Clcn1, Clcn3, Clcn7, Cldn10, Cldn25, CLDN34, Cldn7, Clec10a, CLEC18C, Clec1b, Clec2d, CLEC4C, Clec4d, Clec4n,
Clip3, Clmp, Cln8, Clrn1, Clrn3, Clta, Cltrn, Cmc4, Cmss1, Cmtm3, Cmtm6, Cmtr1, Cnbd1, Cngb3, Cnih4, Cnnm3, Cnot3, Cnrip1, Cntln, Cntnap2, Coa4, Col28a1, Colgalt2, Colq, Commd1,
Commd3, Copa, Copb1, Cops2, Cops8, Coq4, Coro1a, Cox10, Cox15, Cox5a, Cox5b, Cox7a2l, Coxfa4, Cpa4, Cpeb4, Cplane2, Cplx2, Cpsf7, Cpt1a, Cpvl, Cpxcr1, Cracr2a, Crb1, Crebzf, CRIPTO3,
Crisp1, Crisp3, Crppa, Cryzl1, Cs, Csde1, Cse1l, Csf2rb, Csf3r, Csgalnact2, Csn1s1, Csnk1g1, Csnk2a1-ps3, Csnk2a2ip, Csrnp3, Csrp1, Cst3, Csta1, Cstf2t, CT45A10, CTAG1B, Ctnna1, Ctnna2, Ctns, Ctps2,
Ctso, Ctsw, Cuedc1, Cul1, Cul5, Cul9, Cutc, Cuzd1, Cwc22, Cwc25, Cxcl10, Cxcl17, Cxcl3, Cxxc1, Cxxc4, Cyb561a3, Cyb5r1, Cylc1, Cyp19a1, Ahrr, CYP2A7, CYP2F1, CYP2J2, CYP3A5, CYP4F12,
CYP4F8, Cyp7a1, Cytip, Dab2, Dapl1, Dars1, Daw1, Dcaf11, Dcaf8, Dcdc2a, Dclre1b, Dclre1c, Dcstamp, Dctd, Dctn5, Dcun1d1, Dcx, Ddit4l, Ddr2, Ddx19a, Ddx27, Ddx3y, Ddx42, Ddx49, Ddx59,
Ddx60, Defa6, DEFB103B, DEFB105B, DEFB107A, DEFB110, DEFB132, DEFB136, Degs1, Deptor, Dera, Dgat2l6, Dhrs11, Dhrs2, Dhrs3, Dhrs9, Hrh2, Dhx58, Dido1, Diras2, Dkc1, Dlst, Dmrt1, Dmtf1, Dmwd,
Dnaaf10, Dnaaf11, Dnaaf9, Dnah12, DNAH7, Dnai3, Dnai4, Dnaja4, Dnajb1, Dnajb4, Dnajb5, Dnajb7, Dnajc12, Dnajc17, Dnajc18, Dnmt1, Dnph1, Dot1l, Dpep2nb, Dpp8, Dppa2, Dppa4, Dpysl4, Dr1, Drd3,
Dsg1a, Dspp, Dstyk, Dthd1, Dtna, Dus3l, Dusp10, Dusp21, Dusp29, Dut, Dydc2, Dync1i1, Dync2h1, DYNLT1, Dynlt5, Dytn, E2f2, E2f6, Ear3, Ebag9, Ebna1bp2, Ect2l, Eef1akmt2, Eef1akmt4, Eef1b2,
Efcab14, Efcab7, Efna4, Egf, Ehd2, Ehf, Eif1ax, Eif3k, Eif4a3, Eif4e, Elapor2, Elk4, Eloc, Elovl2, Emb, Emc2, Emc4, Eme1, Emid1, Eml1, Eml2, Enpp7, Entpd3, Entpd5, Entpd6,
Eomes, Epc1, Epha5, Epha7, Epyc, Ercc6, Erfe, Erich2, Ermap, Errfi1, ERVFRD-1, Esr1, Esrp1, Eva1a, Eva1c, Evi2b, Evi5, Evx1, Exd1, Exd2, Exoc3l4, Exosc4, Exph5, Extl3, F13b,
F2r, F2rl2, F5, F8, F8a, F9, Fabp2, Fahd1, Faim, Fam107b, Fam111a, Fam117a, Fam117b, Fam124a, Fam131c, Fam151b, Fam167b, Fam169a, Fam170a, Fam181a, FAM236B, Fam237b, FAM9B, Fanci, Fastkd3,
Fate1, Fbf1, Fbl, Fbln2, Fbxo34, Fbxo38, Fbxo47, Fbxw10, Fbxw20, Fbxw9, Fcer1a, FCGR2C, Fcrla, Fdft1, Fech, Fem1c, Fer, Fer1l5, Fermt1, Fermt3, Ffar3, Fgd1, Fgd3, Fgf10, Fgf14,
Fgfbp1, Flg, Fggy, Fgl1, Fhip2b, Fibp, Ficd, Fis1, Flg2, Flt4, Flywch1, Flywch2, Fmnl3, Fmo1, Fmo3, Fmo4, Fmod, Fn1, Fndc7, Fosl2, Foxa1, Foxq1, Fpgt, Fpr1, Fpr2,
Frat1, Frey1, Frmd7, Frmpd4, Fstl1, Fstl4, Fundc2, Fxr1, Fyn, Fyttd1, Fzd6, Fzr1, Gabra3, Gabra6, Gabre, Gabrg1, Gabrr2, Gadl1, Gal3st3, Galm, Galnt1, Galnt5, Galr2, Garem2, Garin1a,
Gart, Gata1, Gata4, Gbgt1, Gbp2, Gbp5, Gbp6, Gcg, Gclc, Gcm1, Gcnt3, Gdap1, Gdf3, Gdnf, Gdpd4, Gemin8, Gfy, Gga1, Gga2, Ggt6, Ghr, Gid4, Gimap1, Gimap4, Gimap5,
Gimap6, Gipc1, Gipc3, Gipr, Gjd4, Gkap1, Gkn1, Glb1, Glmn, Glp2r, Glra2, Glra3, Glt8d2, Glyat, Glyatl3, Cycs, Gmnn, Gmpr, Gmps, Gna14, Gnat1, Gnat2, Gnb1l, Gnb3, Gnb4,
Gnb5, Gng3, Golm1, Gp2, Gp5, Gpa33, Gpatch1, Gpkow, Gpld1, Gpnmb, Gpr101, Gpr107, Gpr119, Gpr141, Gpr143, Gpr158, Gpr22, Gpr33, Gpr65, Gpr75, GPR75-ASB3, Gprc6a, Gpt2, Gpx1, Gpx8,
Gria4, Grik5, Grina, Gripap1, Grm1, Grm6, Gsdma, Gsdmc, Gstm1, Gstm2, Gstz1, Gsx1, Gtf2a1, Gtf2f1, GTF2IRD2B, Gtf3a, Gtf3c2, Gtse1, Guca1b, Gucy2c, Gucy2f, Gulp1, Gys2, Gzmb, Gzmk,
Gzmm, H13, H1f6, H2ab2, H2ac4, H2al3, H2ap, H2bc13, H4C15, Hagh, Hao1, Hapln2, Haus1, Havcr1, Hba-x, HBA2, Hbegf, Hbq1a, Hbs1l, Hc, Hcfc1, Hdgf, Heatr1, Heatr9, Hebp2,
Hemgn, Hepacam, Hexa, Hgd, Hilpda, Hip1r, Hipk4, HLA-DMB, Hmg20b, Hmga1, Hmgcs2, Hnf4g, Hook3, Hoxa9, Hoxb1, Hoxb4, Hoxc11, Hoxc12, Hoxd3, Hoxd4, Hrnr, Hsd3b1, Hsh2d, Hspa5, Hspb9,
Hspe1, Htr1a, Htr3b, Ibsp, Idh3a, Idi2, Idnk, Ido2, Ids, Ier3ip1, Ifi211, Ifi44, Ifih1, Ifit1bl2, Ifna7, Ifnk, Ifrd1, Ift57, Ift70b, Ift74, Ift81, Ift88, Igdcc3, Igfals, Igip,
Igsf6, Igsf8, Ikbkb, Ikzf2, Il10, Il10ra, Il11ra1, Il12b, Il13, Il17f, Il1a, Il1rap, Il1rapl1, Il1rl1, Il20, Il21, Il22, Il22ra2, Il31, Il31ra, Il36a, Il4, Il5, Il6, Ilf2,
Immt, Impg2, Inpp4a, Inpp5b, Insl6, Ints1, Ints10, Ints2, Ipcef1, Iqcb1, Iqcf6, Iqck, Irgc, Isca1, Isg20, Isg20l2, ISOC2, Isx, Itch, Itga11, Itgad, Itgal, Itgav, Itgax, Itgb6,
Itgbl1, Itih2, Itih3, Itih4, Itk, Itpkb, Izumo3, Izumo4, Jarid2, Jkamp, Jmjd7, Jpt2, Kars1, Kat6b, Katna1, Kbtbd7, Kbtbd8, Kcne5, Kcnh8, Kcnj15, Kcnj16, Kcnj6, Kcnj8, Kcnk1, Kcnk10,
Kcnk15, Kcnma1, Kcnmb3, Kcnt1, Kcnu1, Kctd11, Kctd18, Kctd4, Kdelr2, Kdf1, Kdg4, Kdm1b, Kdm2b, Kdm5a, Kdm5d, Kel, Kera, KHDC1L, Khdrbs2, KIAA0408, Kif13b, Kif18a, Kif20a, Kif20b, KIF4A,
KIR2DL4, Kitl, Kiz, Klf17, Klhdc2, Klhdc3, Klhl14, Klhl15, Klhl24, Klhl28, Klhl30, Klhl4, Klhl6, Klhl8, Klk1, Klk12, Klk6, Klrb1, Klrc1, Klrd1, Klrg1, Klrk1, Kmo, Kmt5c, Knl1,
Kplce, Kprp, KRABD1, Krcc1, Kri1, Krt1, Krt16, Krt20, Krt33a, Krt34, Krt71, Krt9, Krtap1-4, KRTAP10-11, KRTAP13-2, KRTAP13-3, Krtap3-3, Krtap4-1, KRTAP4-3, KRTAP4-5, Lactb2, Lair1, Lamb3, Lamp1, Lancl2,
Laptm4a, Larp6, Lasp1, Lce1m, Nrl, Lcp2, Lct, Ldah, Ldb2, Ldha, Ldhal6b, Ldlr, Lect2, Lelp1, Lgi4, Lgmn, Lhfpl1, Lhx6, Lig4, LILRB5, Lingo4, Lipf, Liph, Lipi, Lipm,
Litaf, Lix1, Lkaaear1, Lmna, Lmo7, Lmtk2, Lnx1, LOC107987479, Lonrf3, LPA, Lpar2, Lrch2, Lrif1, Lrig3, Lrit1, Lrit3, Lrp12, Lrrc43, Lrrc49, Lrrc71, Lrrc74a, Lrrcc1, Lrrd1, Lrriq3, Lrrtm2,
Lrrtm3, Lrrtm4, Lrtm1, Lrtm3, Lsm14a, Lsm2, Lsm3, Lsm6, LTO1, Ltv1, Luc7l2, Lum, Ly6d, Ly6g5c, Ly6l, LY6S, Ly86, Lyn, Lypd3, Lyrm2, Lyrm7, Lyrm9, Lztr1, Lzts1, M1ap,
Mab21l1, Mad1l1, Maff, Magea10, Mageb18, Mageb6-ps, MAGEC3, MAGED4, Malt1, Mansc1, Map2k6, Map3k15, Map4k5, Map7d3, Mapk1ip1l, Mapkap1, Mapre2, Mapt, Marchf1, Mat2b, Mbd3l1, Mboat1, Lpcat4, Mboat4, Mc2r,
Mcat, Mcemp1, Mcm10, Mcm3, Mcmdc2, Mdfic, Med13, Med18, Med4, Megf10, Meis1, Meis2, Mettl14, Mettl15, Mgam, Mgat4c, Mgme1, Mgst1, Mgst2, Mgst3, Mib1, Micu3, Mier1, Milr1, Mindy4,
Mipol1, MIURF, Mllt10, Mlxip, Mlxipl, Mmd2, Mmp12, Mmp13, Mmp14, Mmp3, Mmp7, Mmp8, Mmrn1, Mmut, Mob3a, Mob3c, Mob4, Mocs1, Mok, Mon1a, MORC2, Morn4, Mpc1l, Mpeg1, Mpl,
Mpp3, Mpp7, Mpz, Mrap, MRFAP1L1, Mrgprx1, Mrln, Mroh9, Mrpl11, Mrpl13, Mrpl15, Mrpl17, Mrpl24, Mrpl32, Mrpl4, Mrpl41, Mrpl57, Mrps10, Mrps14, Mrps17, Mrps18a, Mrps33, Mrps9, MS4A4E, Ms4a5,
MS4A6A, Ms4a8a, Msantd2, Msantd4, Msantd5, Msra, Msrb2, Mss51, Mt3, Mtch2, Mtcl3, Mtfr2, Mtg1, Mtif2, Mtln, Mtmr1, Mtmr6, Mtmr7, Mtrf1l, Mtrr, Mttp, Mturn, Muc13, Muc17, Mybpc1,
Mycbp, Myf6, Myh13, Myh6, Myh8, Myl6b, Mylk, Mylk4, Myo15b, Myo1e, Myo1d, Myo5c, Myo6, Myot, Myoz1, Myoz3, Mypn, Myt1l, N4bp2l1, Naa60, Naaladl1, Naaladl2, Naif1, Nanos2, Napg,
Nasp, Nat10, Nat8, Nbas, Nbdy, Ncapg, Ncdn, Ncstn, Ndel1, Ndfip2, Ndufa2, Ndufa3, Ndufb10, Ndufs1, Neb, Negr1, Nek11, Nfkbiz, Nhlh1, Nhlrc3, Nhp2, Nipal2, Nipsnap3a, Nisch, Nit1,
Nit2, Nkain2, Nkd1, Nkiras1, Nlk, Nlrp10, Nlrp12, Nlrp1a, Nlrp2, Nlrp3, Nlrp4e, Nlrp6, Nlrp9b, Nlrx1, Nme7, Nmnat2, Nms, Nnmt, Noc3l, Nol6, Nosip, Nox3, Nphp4, Npvf, Npy1r,
Npy2r, Nr1d1, Nr1i3, Nr2f2, Nr5a2, Nrbp1, Nsmce1, Nsmce2, Nsun7, Nt5c, Ntrk3, Nts, Nubp2, Nudt1, Nup107, Nup43, Nupr1, Nusap1, Nutf2, Nvl, Nxf1, Nxf3, Nxpe3, Nyap2, Oas1b,
Oasl2, Obi1, Ocel1, Ocrl, Odad3, Odaph, Ogfrl1, Oip5, Olfm4, Olfml2a, Opcml, Oprk1, Or10a2, Or10a3, Or10a4, Or10ad1, OR10AG1, Or10c1, Or10d3, Or10g3, Or10g6, Or10g9, OR10H2, OR10H3, Or10j5,
Or10q1, Or10s1, Or10w1, Or10x1, OR11A1, Or11g2, Or11h7, Or13a1, OR14A2, OR14C36, Or14j1, OR1A2, Or1b1, OR1I1, Or1n1, Or1s2, OR2A1, Or2a12, Or2a14, Or2a25, Or2a5, Or2ag2, OR2AJ1, OR2AK2, OR2AP1,
Or2at4, Or2d2, Or2h1, OR2J2, Or2l13, Or2t1, OR2T5, OR2T7, Or2v2, Or2w1, Or2w3, Or2y1, Or3a1, Or4a15, OR4A16, Or4a47, Or4b1, Or4c11, Or4c12, Or4c15, OR4C16, OR4C45, OR4C46, OR4C6, Or4d1,
Or4d10, Or4d5, Or4e1, Or4f15, Or4f17, OR4F29, Or4f6, Or4k15, Or4k2, Or4k5, Or4p4, Or4q3, Or4s2, OR4X2, Or51a7, Or51b6, Or51f1, Or51f2, Or51g1, Or51i1, Or51m1, OR51V1, Or52a5, Or52b2, Or52b6,
Or52e5, OR52E6, Or52h1, Or52l1, Or52n1, Or52n2, Or52n4, Or52n5, Or52p1, Or52r1, Or52w1, Or56a3, Or56a4, Or56b1, OR56B4, Or5a1, OR5A2, OR5AC2, Or5al1, Or5an1, Or5as1, Or5b12, OR5B2, Or5b3, Or5c1,
Or5d14, Or5d18, Or5d3, OR5F1, OR5H15, Or5i1, OR5K2, Or5k3, OR5K4, OR5L1, OR5M1, Or5m11, Or5m3, Or5m9, OR5P2, OR5P3, OR5T2, OR5T3, Or5v1, Or6a2, Or6b3, Or6c1, Or6c2, Or6c3, Or6c6,
Or6c68, Or6c70, Or6c74, Or6c75, Or6c76, Or6f1, Or6k3, Or6k6, OR7A17, OR7C2, OR7D4, OR7E24, OR7G1, OR7G2, OR7G3, Or8a1, Or8b12, Or8b3, Or8b8, Or8d1, Or8d2, OR8G3, OR8G5, OR8H3, Or8k1,
Or8k3, OR8K5, Or8u3, Or9a4, OR9G9, OR9H1, Or9i1, Or9k2, Orm2, Oscar, Osgin2, Otc, Otogl, Mia, Oxnad1, P2ry14, P4ha2, Pacrg, Pacsin2, Pacsin3, Pak1ip1, Pakap, Palb2, Paox, Pappa,
Pappa2, Paqr3, Paqr5, Parp9, Parva, Pasd1, Pate3, Pate4, Patl1, Patl2, Pax2, Pax4, Pbxip1, Pcdh10, Pcdha11, Pcdha2, Pcdha3, Pcdha4, Pcdha5, Pcdha8, Pcdha9, Pcdhb13, Pcdhb14, Pcdhb16, Pcdhb3,
Pcdhb4, Pcdhb5, Pcdhb6, Pcdhb7, Pcdhb9, Pcdhga1, Pcdhga10, Pcdhga5, Pcdhga6, Pcdhga7, Pcdhga8, Pcdhga9, Pcdhgb1, Pcdhgb2, Pcdhgb4, Pcdhgb5, Pcdhgb7, Pcdhgc3, Pcdhgc4, Pcgf2, Pcif1, Pclo, Pcsk1, Pdcd1lg2, Pdcd2,
Pdcl2, Pde1a, Pde1c, Pde3a, Pde4d, Pde6h, Pdgfc, Pdgfra, Pdgfrl, Pdha1, Pdia2, Pdp2, Pdpr, Pds5b, Pdss1, Pdzk1, Pecam1, Percc1, Pex11g, Pex19, Pex26, Pex3, Pex7, Pfdn2, Pfkfb1,
Pfkfb2, Pfkm, Pgap1, Pgghg, Pgrmc1, Phactr1, Phc1, Phex, Phf11, Phf14, Phf6, Phgdh, Phkg1, Phldb2, Phyhipl, Phykpl, Pi4k2b, Pif1, Pigh, Pign, Pigo, Pik3c2g, Pik3cg, Pinx1, Pip4p2,
Pir, Piwil4, Pkhd1, Pkib, Pklr, Pla2g15, Pla2g2d, Pla2g4c, Plac8, Plaur, Plcd4, Plcl2, Plcxd2, Plekhg1, Plekhm1, Plgrkt, Plin4, Pln, Plpbp, Plppr1, Plppr2, Plrg1, Plscr1, Plxna2, Pmch,
Pmel, Pml, Pms2, Pnkd, PNMA6F, Pnn, Pnpla8, Pnrc2, Pofut2, Polh, Polr1b, Rbp7, POLR2J3, Polr3e, Polr3k, Pom121, Pomgnt2, Potefam1, Pou2f3, Pou4f2, Pou5f2, Pp2d1, Ppa1, Pparg, Ppfibp1,
Ppil2, Ppm1d, Ppm1m, Ppp1cb, Ppp1r12c, Ppp1r18, PPP1R2B, Ppp1r3b, Ppp1r42, Ppp2cb, Ppp2r2b, Ppp2r2d, Ppp2r5a, Ppp4r3c1, Ppp6r2, Pprc1, Ppt1, Pptc7, Pqbp1, PRAMEF7, Prdm13, Prdm14, Prdx5, Prelp, Prkcsh,
Prkd2, Prkrip1, Prl, Prlr, Prnp, Prodh2, Prorp, Prox1, Prox2, Prpf38a, Prpf39, Prps1l1, Prpsap1, Prpsap2, Prr14l, PRR23B, Prr29, Prr32, Prrc1, Prrg2, Prrg4, Prrx1, Prss2, Prss21, Prss36,
Prss41, Prss58, Prtg, Psen2, Psma2, Psma4, Psma5, Psma7, Psmb11, Psmb5, Psmb7, Psmb8, Psmc1, Psmd4, Psmd6, Psme2, Psme3, Psmg3, Ptbp2, Ptcra, Ptgdr2, Ptger3, Ptges2, Pgf, Ptgr1,
Pth1r, Ptpn21, Ptpn4, Ptpn9, Ptprc, Ptprd, Ptprq, Ptpru, Ptrh2, Pttg1, Pttg1ip2, Pum2, Pus10, Pwwp3b, Pmp22, Pxmp2, Pxmp4, Pycr3, Pygm, Pym1, Pyroxd1, Pzp2, Qpct, Qrfpr, R3hcc1l, Rab11a,
Rab13, Rab3b, Rab44, Rab8a, Rabggta, Rad18, Rad21l, Rad23b, Rad54l2, Raet1e, Rag2, Ranbp3l, Rapgef5, Rapgef6, Rapsn, Rarb, RASA4B, Rasal1, Rbbp8, Rbm12b1, Rbm41, Rbm44, Rbm8a, Rbmxl1, RBMXL3,
RBMY1D, Rbp3, Rbpjl, Rbx1, Rcan2, Rcsd1, Rd3l, Rdh11, Rdh16, Rdx, Rec114, Redic1, Reep4, REG1B, Reg4, Rel, Rere, Retn, Retnlb, RFPL4AL1, Rfx8, Rgl2, Rgs1, Rgs11, Rgs17,
Rgs18, Rgsl1, Rhbdd2, Rhobtb1, Rhobtb2, Rhod, Rhog, Ribc1, Ric3, Ric8b, Rilpl2, Rimbp2, RIMBP3C, Rimklb, Ripor3, Ripply2, Rmdn1, Rmp64, Rnase6, Rnase9, Rnaseh1, Rnaseh2c, RNF103-CHMP3, Rnf138, Zfp36,
Rnf186, Rnf19a, Rnf20, Rnf216, Rnf39, Rnf6, Rnf7, Rnpc3, Robo2, Rpgrip1, Rph3a, Rpl15, Rpl22l1, Rpl38, Rpl6, Rplp1, Rplp2, Rpn2, Rprd1b, Rprm, Rps15, Rps16, Rps6ka2, Rps6ka5, Rps6kb2,
Rptor, Rrad, Rrm1, Rsph14, Rsph4a, Rtl8c, Rtl9, Rtn2, Rtp4, Rubcnl, Rundc3a, Rxfp1, Ryk, Ryr1, S100a3, S100a6, S100a9, S1pr3, Saa4, Sack1d, Samd9l, Samsn1, Sarnp, Scaf1, Cd36,
Scd1, Scg2, SCGB1D1, Scimp, Scn11a, Scn1a, Scn2a, Scn3a, Scn7a, Scn8a, Scnn1b, Scpep1, Scpppq1, Sctr, Sdhaf3, Sdr16c5, Sec23a, Sectm1b, Selenoo, Selenop, Selplg, Sema3a, Sema6a, Sema6d, Sema7a,
Senp2, Senp6, Sephs1, Sepsecs, Septin14, Septin3, Septin6, Serinc2, Serinc3, Serp1, SERPINA1, SERPINA3, Serpina5, SERPINB1, Serpinb13, Serpinb2, SERPINB3, Serpinb6a, Serpinb7, Serpinb9, Serpinc1, Serpini2, Sertm1, Sestd1, Sf3b2,
Sfmbt2, Sft2d1, Sp5, Sgcg, Sgcz, SGO2, Sgpp2, Sh2b1, Sh2d1b1, Sh3bp2, Sh3bp5l, Shc3, Shcbp1, Shisa2, Shld3, SIAH1, Sike1, Sim1, Sirpb1a, Sirt1, Ska3, Slamf1, Slamf6, Slc10a2, Slc10a5,
Slc12a1, Slc12a6, Slc15a3, Slc17a1, Slc17a2, Slc17a3, Slc17a4, Slc22a13, Slc22a14, Slc22a2, Slc22a8, SLC22A9, Slc25a15, Slc25a35, Slc25a36, Slc25a38, Slc25a44, SLC25A52, Slc26a3, Slc28a1, Slc28a2, Slc2a7, Slc30a2, Slc30a3, Slc34a2,
Slc35b3, Slc35f6, Slc38a1, Slc38a5, Slc39a13, Slc39a2, Slc44a5, Slc48a1, Slc4a4, Slc4a7, Slc51a, Slc5a12, Slc5a9, Slc67a1, Slc6a20b, Slc6a5, Slc6a9, Slc7a11, Slc7a6, Slc9a7, SLCO1A2, SLCO1B1, SLCO6A1, SLFN11, SLFN12L,
Slitrk1, Slitrk5, Slitrk6, Slurp1, Slx9, Smarcal1, Smc1a, Smc5, Smchd1, Smco1, Smg5, Smim10l1, SMIM10L2B, Smim18, Smim30, Smim31, Smim34, Smim39, Smim8, Smox, Smpx, Snap25, Snd1, Snph, Snrk,
Snrnp25, Snrpd2, Snrpn, Sntg2, Snx1, Snx15, Snx33, Snx5, Snx6, Soat1, Sod3, Sofu1, Xdh, Sostdc1, Sox5, Sox6, Spag11a, Spag17, Spag8, Spam1, Spata17, SPATA31D4, SPATA31F1, Spata31h1, Spata6,
Spats2l, Spcs2, Specc1l, Spef2, Spice1, SPIN2B, Spink14, Spink5, SPINK9, Spmip11, Spmip2, Spns3, Spock3, Spop, Spopl, Sptlc3, Sptssa, Srebf1, Srfbp1, Srl, Srp54a, Srpx2, Srrm2, Srsf10, Srsf4,
Sstr5, Ssu2, SSX4B, St7l, St8sia3, Stag2, Stap1, Stard5, Stat5b, Stk24, Stk38l, Stk4, Stmn2, Stmn3, Stoml3, Ston2, Stox1, Stpg4, Strada, Stradb, Strit1, Stxbp5, Styx, Sucla2, Suclg1,
Sucnr1, SULT1C4, Sult2a1, Sumf1, Sumf2, Sumo2, SUPT20HL2, Supt4a, Susd1, Susd6, Svip, Svs3a, Syce3, Sycp2, Sycp3, Syndig1, Syngr4, Synpo2, Syp, Sypl1, Sys1, Syt10, Syt4, Syt7, Sytl2,
Taar2, TAAR8, Tacc2, Tada1, Taf7, Tafa2, Tagap, Tagln, Tank, Taok3, Tars2, TAS2R10, TAS2R13, TAS2R14, Tas2r142-ps5, Tas2r146-ps1, TAS2R3, TAS2R4, TAS2R41, TAS2R60, Tbc1d1, Tbc1d12, Tbc1d14, Tbca, Tbk1,
Tbx22, Tceal6, Tceal7, Tceanc, Tcf15, Tcim, Tcl1, TCL1B, TCP10L, TCP11X1, Tdrd12, Tecr, Tecrl, Tecta, Teddm1a, Telo2, Tenm2, Polk, Tent5b, Tent5d, Terb1, Terb2, Terf2ip, Tes, Tespa1,
Tex13d, Tex36, Tex47, Tfap2d, Tfb2m, Tff2, Tfpi2, Tfrc, Tg, Tgds, Tgfb3, TGIF2LY, Tgm5, Themis2, Thrap3, Thsd4, Tigar, Tigd2, Tigit, Timm17b, Timp3, Timp4, Tinag, Tktl2, Tlk2,
Tlr1, Tlr5, Tlr6, Tma16, Tmbim1, Tmbim4, Tmc1, Tmc2, Tmc3, Tmco1, Tmed4, Tmed7, Tmed9, Tmem102, Tmem106b, Tmem126a, Tmem134, Tmem140, Tmem143, Tmem161a, Tmem177, Tmem185a, Tmem215, Tmem242, Tmem26,
Tmem270, Tmem35a, Tmem39a, Tmem45a, Tmem62, Tmem71, Tmem79, Tmem92, Tmod2, Tmod3, Tmppe, Tmprss11f, Tmprss4, Tmt1a, Tmx1, Tmx2, TNFRSF10D, Tnfrsf11a, Tnfrsf11b, Tnfrsf13c, Tnfrsf18, Tnip1, Togaram1, Tom1, Tomm7,
Topbp1, Tox, Tox4, TP53TG5, TP63, Tpbg, Tpsb2, Tpst1, Trak2, Trappc13, Trappc2, Trdn, Trem2, Trhde, Trim26, Trim38, Trim43b, Trim5, TRIM6-TRIM34, Trim68, Triml1, Trip4, Trmt10a, Trmt10b, Trmt112,
Trmu, Trp53i11, Trp53rkb, Trpc7, Tsacc, Tsbp1, Tsg101, Tsga13, Tshr, Tslp, Tspan6, Tssc4, Tssk4, Ttk, Ttc21b, Ttc23, Ttc29, Tti1, Ttll9, TUBA3C, Tufm, Tulp3, Tusc2, Tvp23a, Txnl1,
Txnl4a, Tyms, Tyrp1, Tyw2, Ubash3a, UBE2L5, Ube2l6, Ube2u, Ube4a, Ubl3, Ubl4a, Ubl5, Ubqlnl, Ubr3, Ubtfl1, Ucn3, Uevld, Ufm1, Ugt1a7c, Ugt2a1, Ugt3a2, Umod, Ung, Upk1b, Uqcrq,
Usp14, Usp32, Usp39, Usp4, Uspl1, UTP14C, Utp15, Utp25, Vac14, Vamp4, Vangl1, Vdac2, Vhl, Vit, VN1R4, VN1R5, Vps41, Vps4a, Blm, Vrtn, Vsnl1, Vtn, Vwa5a, Vwc2, Vwc2l,
Vwf, Vxn, WASHC2C, Washc5, Wdr1, Wdr11, Wdr18, Wdr24, Wdr33, Wdr37, Wdr43, Wdr59, Wdr7, WFDC10A, Wfdc8, Xcr1, Xiap, Xpc, Xpo5, Yipf1, Yipf7, Ypel4, Ypel5, Ythdc2, Ywhab,
Ywhae, Zbbx, Zbtb20, Zbtb25, Zbtb7c, Zc2hc1b, Zcchc13, Zcchc4, Zcchc7, Zcwpw2, Zdhhc18, Zdhhc5, Zeb1, Zfhx2, Zfp112, Zfp148, Zfp207, Zfp217, Zfp239, Zfp260, Zfp296, Zfp30, Zfp346, Zfp366, Zfp42,
Zfp428, Zfp445, Zfp46, Zfp488, Zfp523, Zfp628, Zfp655, Zfp672, Zfp692, Zfp711, Zfp770, Zfp775, Zfr2, Zfyve19, Zfyve27, ZG16B, Zic1, Zic3, Zkscan4, Zmat3, Zmynd10, ZNF160, ZNF169, ZNF233, ZNF248,
ZNF280B, ZNF282, ZNF292, ZNF34, ZNF345, ZNF358, ZNF362, ZNF429, ZNF475, ZNF558, ZNF593OS, ZNF605, ZNF623, ZNF724, ZNF780A, Znf83, ZNF845, ZNF892, Znrf1, Zranb3, Zswim5, Zwint

Set: MECOM
